# stilbene catabolic process (GO:0046272)

Organism: Homo sapiens
Source: miEAA, GO Annotations indirect mature

microRNAs (40):
hsa-miR-1197 hsa-miR-1306-5p hsa-miR-130b-5p hsa-miR-1470 hsa-miR-2116-5p hsa-miR-26b-3p hsa-miR-29a-3p hsa-miR-29b-3p hsa-miR-29c-3p hsa-miR-3117-5p hsa-miR-3127-3p hsa-miR-4287 hsa-miR-4436a hsa-miR-4469 hsa-miR-4667-3p hsa-miR-4685-3p hsa-miR-4700-3p hsa-miR-4743-3p hsa-miR-4753-3p hsa-miR-4768-5p hsa-miR-4778-5p hsa-miR-5000-3p hsa-miR-5088-3p hsa-miR-5682 hsa-miR-5683
hsa-miR-600 hsa-miR-660-3p hsa-miR-6741-3p hsa-miR-6756-3p hsa-miR-6809-3p hsa-miR-6817-3p hsa-miR-6833-3p hsa-miR-6845-3p hsa-miR-6867-3p hsa-miR-6871-3p hsa-miR-6873-3p hsa-miR-6888-3p hsa-miR-7110-3p hsa-miR-7113-3p hsa-miR-942-5p
